Transcription factor: Suv39h1 (suppressor of variegation 3-9 1)
Species: Mus musculus
Database: TFLink, small- and large-scale evidence

Targets (2):
Dux Itln1
